Organism: Homo sapiens
Source: miEAA, miRTarBase mature

microRNAs (30):
hsa-miR-3140-5p hsa-miR-5696 hsa-miR-1260b hsa-miR-1260a hsa-miR-4301 hsa-miR-205-3p hsa-miR-32-3p hsa-miR-4427 hsa-miR-596 hsa-miR-3156-3p hsa-let-7a-5p hsa-miR-579-3p hsa-miR-4760-3p hsa-miR-8485 hsa-miR-374c-3p hsa-miR-603 hsa-miR-664b-3p hsa-miR-4293 hsa-miR-664a-3p hsa-miR-5100 hsa-miR-3941 hsa-miR-132-3p hsa-miR-362-3p hsa-miR-188-3p hsa-miR-142-3p
hsa-miR-8061 hsa-miR-3942-3p hsa-miR-329-3p hsa-miR-4760-5p hsa-miR-181a-5p

microRNA set: ARL6IP6
